resistance to butylated hydroxyanisole
Schizosaccharomyces pombe, PomBase single-locus phenotype annotations

An increased chemical resistance phenotype observed in the vegetative growth phase of the life cycle in which cells grow in the presence of a higher concentration of butylated hydroxyanisole than normal.

Identifier: FYPO:0006932
Synonyms: resistance to BHA; resistance to butylated hydroxyanisole during vegetative growth; resistant to BHA; resistant to butylated hydroxyanisole
Parent terms: is a increased resistance to chemical during vegetative growth

Genes whose perturbation gives this phenotype (7):
- arf6 (ADP-ribosylation factor-like protein Arf6): arf6delta (deletion, competitive growth assay) PMID:30647105
- mmp2 (endopeptidase catalytic subunit): mmp2delta (deletion, competitive growth assay) PMID:30647105
- SPOM_SPAC227.17C (uncharacterized protein): rea1delta (deletion, competitive growth assay) PMID:30647105
- yap18 (ENTH/VHS domain protein): yap18delta (deletion, competitive growth assay) PMID:30647105
- cps3 (zinc finger protein Cps3): cps3delta (deletion, competitive growth assay) PMID:30647105
- usp103 (U1 snRNP-associated protein Usp103): usp103delta (deletion, competitive growth assay) PMID:30647105
- rpa12 (DNA-directed RNA polymerase I core subunit Rpa12): rpa12delta (deletion, competitive growth assay) PMID:30647105
